Organism: Homo sapiens
Source: Enrichr library MAGMA Drugs and Diseases
Set type: genes mapped to variants associated with a trait
Resource: https://github.com/nybell/drugsets/tree/main/DATA/GENESETS

Genes (79):
- ABCB1 (ATP binding cassette subfamily B member 1)
- ADRA1A (adrenoceptor alpha 1A)
- ADRA1B (adrenoceptor alpha 1B)
- ADRA1D (adrenoceptor alpha 1D)
- ADRA2A (adrenoceptor alpha 2A)
- ADRA2B (adrenoceptor alpha 2B)
- ADRA2C (adrenoceptor alpha 2C)
- ANKK1 (ankyrin repeat and kinase domain containing 1)
- C3 (complement C3)
- CALY (calcyon neuron specific vesicular protein)
- CBX1 (chromobox 1)
- CCKBR (cholecystokinin B receptor)
- CHRM1 (cholinergic receptor muscarinic 1)
- CHRM2 (cholinergic receptor muscarinic 2)
- CHRM3 (cholinergic receptor muscarinic 3)
- CHRM4 (cholinergic receptor muscarinic 4)
- CHRM5 (cholinergic receptor muscarinic 5)
- CNR1 (cannabinoid receptor 1)
- COMT (catechol-O-methyltransferase)
- CYP1A2 (cytochrome P450 family 1 subfamily A member 2)
- CYP2C19 (cytochrome P450 family 2 subfamily C member 19)
- CYP2C9 (cytochrome P450 family 2 subfamily C member 9)
- CYP2D6 (cytochrome P450 family 2 subfamily D member 6 (gene/pseudogene))
- CYP3A4 (cytochrome P450 family 3 subfamily A member 4)
- DRD1 (dopamine receptor D1)
- DRD2 (dopamine receptor D2)
- DRD3 (dopamine receptor D3)
- DRD4 (dopamine receptor D4)
- DRD5 (dopamine receptor D5)
- DTNBP1 (dystrobrevin binding protein 1)
- EPM2A (EPM2A glucan phosphatase, laforin)
- FAAH (fatty acid amide hydrolase)
- FASN (fatty acid synthase)
- FKBP5 (FKBP prolyl isomerase 5)
- GCG (glucagon)
- GDNF (glial cell derived neurotrophic factor)
- GLP1R (glucagon like peptide 1 receptor)
- GRIN2B (glutamate ionotropic receptor NMDA type subunit 2B)
- GSTM1 (glutathione S-transferase mu 1)
- GSTT1 (glutathione S-transferase theta 1)
- HLA-B (major histocompatibility complex, class I, B)
- HLA-C (major histocompatibility complex, class I, C)
- HLA-DPB1 (major histocompatibility complex, class II, DP beta 1)
- HLA-DRB3 (major histocompatibility complex, class II, DR beta 3)
- HLA-DRB5 (major histocompatibility complex, class II, DR beta 5)
- HRH1 (histamine receptor H1)
- HRH4 (histamine receptor H4)
- HTR1A (5-hydroxytryptamine receptor 1A)
- HTR1B (5-hydroxytryptamine receptor 1B)
- HTR1D (5-hydroxytryptamine receptor 1D)
- HTR1E (5-hydroxytryptamine receptor 1E)
- HTR1F (5-hydroxytryptamine receptor 1F)
- HTR2A (5-hydroxytryptamine receptor 2A)
- HTR2B (5-hydroxytryptamine receptor 2B)
- HTR2C (5-hydroxytryptamine receptor 2C)
- HTR3A (5-hydroxytryptamine receptor 3A)
- HTR5A (5-hydroxytryptamine receptor 5A)
- HTR6 (5-hydroxytryptamine receptor 6)
- HTR7 (5-hydroxytryptamine receptor 7)
- IL2 (interleukin 2)
- ITIH3 (inter-alpha-trypsin inhibitor heavy chain 3)
- JUND (JunD proto-oncogene, AP-1 transcription factor subunit)
- KCNJ3 (potassium inwardly rectifying channel subfamily J member 3)
- LEP (leptin)
- MC4R (melanocortin 4 receptor)
- MTHFR (methylenetetrahydrofolate reductase)
- NT5E (5'-nucleotidase ecto)
- NTRK2 (neurotrophic receptor tyrosine kinase 2)
- PIK3CG (phosphatidylinositol-4,5-bisphosphate 3-kinase catalytic subunit gamma)
- POLI (DNA polymerase iota)
- PRL (prolactin)
- RABEP1 (rabaptin, RAB GTPase binding effector protein 1)
- SH2B1 (SH2B adaptor protein 1)
- SLC1A1 (solute carrier family 1 member 1)
- SLC6A3 (solute carrier family 6 member 3)
- SLC6A4 (solute carrier family 6 member 4)
- SRC (SRC proto-oncogene, non-receptor tyrosine kinase)
- TBC1D1 (TBC1 domain family member 1)
- UGT1A1 (UDP glucuronosyltransferase family 1 member A1)

Gene set: Clozapine
